Breast_Delsite02_21genes_down_Rho0cells
Homo sapiens, GeneSigDB

Table 2. Genes Down regulated in Rho0 (greater than or equal to 3 fold)

Tissue: Breast
Study organism: Human
Platform: Custom cDNA Array
Source paper: PMID 12495447, Table21

Genes (20):
- AGRP (agouti related neuropeptide)
- AP4M1 (adaptor related protein complex 4 subunit mu 1)
- CDKN2D (cyclin dependent kinase inhibitor 2D)
- CPB2 (carboxypeptidase B2)
- CTSA (cathepsin A)
- CYP2D6 (cytochrome P450 family 2 subfamily D member 6 (gene/pseudogene))
- DACH1 (dachshund family transcription factor 1)
- GAP43 (growth associated protein 43)
- LIM2 (lens intrinsic membrane protein 2)
- MIDEAS (mitotic deacetylase associated SANT domain protein)
- NTSR1 (neurotensin receptor 1)
- PDE1A (phosphodiesterase 1A)
- PIBF1 (progesterone immunomodulatory binding factor 1)
- PLA2G1B (phospholipase A2 group IB)
- PLCE1 (phospholipase C epsilon 1)
- PTPRCAP (protein tyrosine phosphatase receptor type C associated protein)
- SETD2 (SET domain containing 2, histone lysine methyltransferase)
- SNCG (synuclein gamma)
- TMPO (thymopoietin)
- UBL4A (ubiquitin like 4A)
